Set: steroid hydroxylase activity
Species: Homo sapiens
Database: Harmonizome dataset GO Molecular Function Annotations 2025
Description: Catalysis of the formation of a hydroxyl group on a steroid by incorporation of oxygen from O2. (Gene Ontology, GO_0008395)
Link: http://amigo.geneontology.org/amigo/term/GO:0008395
Set type: molecular function
Association: gene-molecular function associations from curated gene annotations
Measurement: association by literature curation

Genes (24):
CH25H CYP11A1 CYP11B1 CYP11B2 CYP17A1 CYP19A1 CYP1A1 CYP1A2 CYP1B1 CYP21A2 CYP24A1 CYP27A1 CYP2B6 CYP2C19 CYP2C8 CYP2C9 CYP2R1 CYP2U1 CYP3A4 CYP3A43 CYP3A5 CYP3A7-CYP3A51P CYP46A1 CYP8B1
